Organism: Homo sapiens
Source: Enrichr library Rummagene signatures
Set type: gene sets mined from supplementary tables of open-access papers
Resource: https://rummagene.com/

Labelled up (206):
ACTR1B, ADCYAP1R1, ALG8, ANKRD49, ANLN, API5, ARHGAP11A, ASPM, ATP8B4, AURKB, BCAT1, BHLHE40, BPIFC, BRCA1, BUB1, BUB1B, CAB39, CAP1, CBX5, CCNA2, CCNB1, CCNE2, CCNF, CD244, CDC20,
CDC25C, CDC6, CDCA5, CDCA7, CDCA8, CDK1, CDKN1A, CDS2, CENPE, CENPF, CENPI, CENPK, CENPP, CENPW, CEP55, CHAD, CHEK1, CKAP2L, CLNK, CLSPN, COL18A1, CPSF2, CSDE1, CSF1R, CTPS1,
CTSG, CYP51A1, DEPDC1, DEPDC1B, DHCR24, DIS3, DNAJC21, DSCC1, DTL, E2F7, E2F8, ECT2, EIF4A1, ELAVL1, EMILIN2, EML4, ENAH, ENDOD1, ERI2, ESCO2, ESPL1, ETF1, FANCD2, FEN1, FIGNL1,
G3BP2, GATM, HARS1, HELLS, HMGA2, HMGB2, HMMR, HSPH1, IDE, INCENP, IPMK, IRF2BP2, KIF11, KIF18A, KIF18B, KIF20A, KIF20B, KIF22, KIF2C, KNL1, KNTC1, KPNA2, KPNA3, LEPR, LRP12,
LRP8, LRR1, LRRC59, MASTL, MCM10, MELK, MEMO1, METTL4, MINPP1, MKI67, MLEC, MPHOSPH9, MPO, MRPL15, MTHFD2, MTM1, MYBL2, MYL10, NASP, NCAPG, NCAPG2, NCAPH, NDC1, NEK2, NHSL2,
NOC4L, NOCT, NSL1, NUF2, NUP54, NUSAP1, ORC1, PANK3, PBK, PDIK1L, PI4K2B, PLAA, PLEK2, PLK1, PLK4, PLSCR1, PMEPA1, PODXL, PRC1, PRKAR2A, PRR11, PSIP1, RACGAP1, RAD18, RAD51,
RAD51AP1, RAD54B, RAD54L, RANGAP1, RCC2, RRM2, RUNX3, S100A4, SBNO1, SCIN, SELENOI, SEMA4A, SERP1, SERPINB2, SFXN2, SGO1, SGO2, SH3BGRL2, SHCBP1, SKA1, SKP2, SLC16A1, SLC19A2, SLC35G1, SLC39A10,
SLC4A1, SLC7A5, SLC7A6, SLFN12, SLFN12L, SMC2, SNRPF, SPC25, SRSF1, SRSF10, SSR1, STIL, TEX9, THBS1, TMEM69, TMPO, TOP2A, TPX2, TRIP13, TTK, TUBA8, TUBB6, TYMS, UBE2C, UHRF1,
UMPS, USP37, VDAC1, VLDLR, ZDHHC2, ZWILCH

Gene list: PMC9795334-mmc3.xlsx-Sheet1-HSC 24Hr UP
Study: PMC9795334
